Organism: Homo sapiens
Source: GTRD 20.06 (part 10 of 10)
Method: at least one ChIP-seq meta-cluster of the factor in the promoter, -1000 to +100 bp from the transcription start site

Bound genes, continued:
PARS2, NEBL, ZNF746, ENSG00000213449, RNU6-844P, JAKMIP2-AS1, NKG7, ADAM32, VPS13D, CHLSN, NXF1, CRABP2, AC012150.2, ENSG00000278020, ENSG00000237453, MOSPD2, LCMT1, PPP1R35, ENSG00000122872, CBLL1-AS1, LCE3A, AC092279.1, SYP, MIR618, POLR3B,
G6PC1, NEUROG3, ENSG00000251630, TRIM10, TRPM7, ENSG00000276673, CYBRD1, AICDA, CMIP, DHCR24, ACTC1, SHF, FAM169BP, GRID1, AL512408.1, SLFN13, ZBTB4, PHRF1, NFE2L1-DT, TIPE1, CD2, LINC01448, ENSG00000228275, PSME3, AF127936.1,
ISG15, L1CAM, TSPAN33, ENSG00000188086, CAPZB, ENSG00000197214, AL358115.1, MAMSTR, DCLRE1A, EIF4G1, MIR6722, ENSG00000256128, ARL11, ENSG00000271284, HCRT, TPRN, SAP30BP, ZNF569, TUBB8P3, DAP, HSPA1B, ENSG00000271361, RN7SL209P, PPP1R14D, NOP56,
ENSG00000151327, FLVCR1, ASGR1, CBLB, CASP1, SNORD33, HEATR3, AC018926.2, CEBPD, SNORD95, AC010997.2, PTCH1, TBC1D10C, TNRC6A, AL139384.2, RPL9, HINFP, TMX2, MRPS24, CHKB, LLGL1, POLR3C, ENSG00000231364, PCDHGB4, LSP1,
LOC100419512, AC011455.1, ENSG00000244513, MIR6081, ELOVL5, SNRPA1, ENSG00000229167, SRD5A1, AKNA, ENSG00000230911, CYP21A2, ENSG00000280044, MIR941-5, LSM14A, ENSG00000244627, FABP4, ENSG00000238049, KANK3, ENSG00000224441, ENSG00000260774, AC009446.1, TCP11, CRYGN, POLR2B, EPB41L4B,
LOC105370103, ENSG00000228695, SDK1, AC022182.2, KBTBD6-DT, ENSG00000215864, CTCFL, EVA1B, SAP30L, THADA, LINC02798, KCNE5, TCEANC, AGAP2, AC069209.1, CTU1, IZUMO4, TLE1, DCDC2C, ENSG00000228121, SLC14A1, CA8, ENSG00000280151, EHD1, IL4R,
CCDC102A, STAR, CENPB, IQSEC3, TNRC6C-AS1, AC011840.4, AC009522.1, ANPEP, MAPRE1, ENSG00000253348, ZSCAN30, AC125603.1, ENSG00000226043, SNX17, NLRP7, PDCD2, IRF2, ASNSP3, CEP112, SLC2A5, LOC124901619, MAMDC4, CA5A, ENSG00000269304, ENSG00000248215,
ZNF460, LRRC41, ENSG00000283511, EGLN1, ENSG00000224637, PTPRO, LINC02352, ENSG00000133961, NKAIN3, ENSG00000255992, METTL18, PPP3CA, GLUD1P2, ENSG00000239524, GLRX, CD24P5, SIGLEC9, ENSG00000263212, HR, RPL36AP14, HMCN1, LOC124902847, FCER2, ENSG00000186301, BAALC,
AL135746.1, C11orf96, ENSG00000235181, CMKLR2, ENSG00000259650, ENSG00000279713, AL359532.1, ENSG00000260469, CDR2-DT, LINC02022, SRSF11, AC093752.2, ZNF282, UBE2Q2P13, CHCHD1, LINC01914, ENSG00000279593, SPAG9, SCGB1D2, ALK, NPR3, ENSG00000253552, DDAH1, NUDT9, MACIR,
SQLE, ZNF490, AC103952.1, COX6CP5, HSPA12A, PREX1, ENSG00000224361, PDRG1, RAMP3, RN7SL296P, SYT8, RPL35P3, BZW2, TSLP, BLOC1S5-TXNDC5, MIMS1, CMTM7, AC006213.2, VAX2, RN7SL1, ZNF799, EYS, KLHL31, CTHRC1, LOC284788,
MMADHC, NBEAP4, TMEM267, ENSG00000269981, RAB30-DT, USP34, GPC5, AC093821.1, AL137024.1, ALDH3B2, RNU4-1, ENSG00000196741, ENSG00000214264, KATNAL1, ENSG00000283368, EOGT, SEMA3B, ENSG00000274547, AC105105.3, ENSG00000280117, RNF180, ENSG00000259372, PRR23A, RAB3IP-DT, LSAMP,
LOC102723701, PRDM16, ENSG00000258527, ASCC1, MPP1, ENSG00000200895, UBQLN2, SUPT20HL2, ZNF606-AS1, ENSG00000272250, ZNF471, ENSG00000237206, ENSG00000232380, TGILR, ENSG00000277922, CIBAR2, ENSG00000256100, SPACA7, ZSCAN22, MIR4672, ASPHD1, ENSG00000272645, ZNF384, ENSG00000265257, IL4I1,
SIKE1, ZNF45, CD48, AL008718.2, MT1H, UBE2E3, AC078909.1, INMT-MINDY4, ACHE, SNORA4, PCDHB5, CPN1, CLTCL1, TMEM68, HNF1B, ERAP2, ENSG00000228453, ENSG00000256925, ZBTB8A, SNORD50B, ELOVL2-AS1, GTSF1L, SRP72P2, ATG4C, MIDEAS-AS1,
RNU5F-8P, FBXO30, SPTB, ENSG00000280893, RN7SL14P, DENND1B, RNA5SP194, TIGD4, NTF3, UBL7-DT, MIR1322, HIST1H3B, MEG3, ENSG00000218902, ENSG00000267751, EVPLL, SH3TC1, ZCWPW1, SPANXB1, GOLGA4-AS1, ENSG00000280239, AC138057.1, POU2AF1, RP9P, MRPL28,
ENSG00000272969, ELOC, ZNF263, LYRM1, ASPA, CHP1, PRSS56, ARHGDIA, BRCC3, ETV5, ACACA, ENSG00000226329, TMEM63A, IL27RA, C14orf39, LINC02108, ENSG00000181741, CFAP69P1, PNPLA3, MYO3B, ENSG00000253269, MT-TH, KLHDC9, CD109, LINC00879,
AL353801.3, EML6, WNT9A, IVNS1ABP, SASS6, AL157762.1, ENSG00000224535, AGPAT4-IT1, ENSG00000254483, C20orf144, RGS11, RPS2P6, ENSG00000203709, SLC7A11, MAPK12, ASPH, ENSG00000224251, AVP, PRC1, ARPP21, MYOG, MINDY3, AL355870.1, LOC105372143, ENSG00000249085,
ENSG00000256737, PSMD1, NCOA6, AC069234.5, ITGAX, SAMHD1, LOC100288097, CPLANE1, TCP11L1, LINC01132, CYP51A1, LIX1L-AS1, ENSG00000230555, DDX50, TFDP3, RHOXF1P1, AL358781.1, ENSG00000283228, GET1, AC012456.1, LINC02777, SLMAP, AKAP12, SCMH1-DT, THRSP,
ENSG00000233543, Z99916.1, MAPK6-DT, FAM86MP, SSNA1, AC004702.1, ENSG00000228323, LAIR1, ELN, CKS2, VPS33A, AC139712.3, ENSG00000230796, LINC00667, MSI2, ENSG00000237436, ALDH3A1, ENSG00000280097, ETS2, CC2D2A, UBE2F, SAPCD1, AC092620.1, HAUS5-DT, OGFR,
SESTD1, VARS1, PAQR6, PEPD, RPL26P29, ZNF713, USH1G, COMMD3, CYREN, ENSG00000272407, RIN2, MIR6719, RNF151, ENSG00000251685, ENSG00000252839, LINC02259, SPIDR, AC005537.1, SH3BP5, PDE5A, SYPL1, COA1, SF3B6, DNAH14, TEX19,
RNU6-1231P, BLTP1, PSME4, RBM27-POU4F3, PRKG1, VARS2, AC009951.5, NPHP1, RGS3, ZBTB17, ENSG00000267858, VWA5B2, NALF2, ENSG00000283602, FBXO6, PVALEF, CPSF7, AP000944.1, SVIL, EPHX4, ZNF888, LOC105371789, NARS2, SIT1, PARD3B,
TMEM120B, SBNO1, AP001476.2, ZNF892, OASL, OXER1, ENSG00000214347, RMND1, AC007283.1, PROSER2-AS1, ZNF784, MCHR1, PFDN1, LOC101929566, CALM2, IGSF8, TOX2, ENSG00000276109, TOP6BL, CCDC28A, AC027801.4, SNORA78, LOC124900306, SPSB1, PLPPR2,
AC005332.4, SNORD43, SH3RF1, ARHGDIB, RABAC1, HOXB13, BACH2, KRT8, ENSG00000256646, ENSG00000249406, PRKCE, AC025442.1, PEDS1-UBE2V1, RBMXL1, DDX4, DNAJC3, LINC02517, GBP4, MPI, ENSG00000267662, KAT7, ZNF397, ERV3-1, ENSG00000236907, ZRANB3,
TMEM203, STX1B, AL445685.1, ZBTB8B, LINC00941, AC093283.1, TRIM13, ENSG00000256902, RPL23AP21, GTF3A, PIANP, AR, LOC105376944, SPOCD1, ZNF232-AS1, FBXO16, ENSG00000260057, ENSG00000229948, ANKRD33, DNAJA1, LOC101928499, GARRE1, TUBG1, LINC00102, CHMP1A,
PAK6-AS1, PRCP, CBX8, AC008897.3, PPIL2, GCK, SFXN2, AL160006.1, ADARB2, ENSG00000283635, SCLT1, NWD1, RNA5SP75, GLTPD2, BARD1, C2CD3, AP002478.2, PALS2, ENSG00000223458, SIL1, HPD, ENSG00000283000, LOC124900455, E2F2, AL161421.1,
AC245884.9, ZNF235, TXN2, AC087623.3, GSTA6P, AC093523.1, HAVCR1, CHST4, EBI3, ENSG00000204403, LOC100128079, RNU7-169P, TEAD2, EIF5B, TLR5, TET1, ANKRD2, BANP, ART5, AC008060.4, CCDC86, MIB1, KIAA1328, AC079015.1, AP001628.1,
LINC00304, ENSG00000245552, HEY1, GNG12, ABCA5, UBE3A, ELP3, IQCC, AL121845.4, ITGA4, ENSG00000280277, YTHDF2, ENSG00000150732, DPY30, LINC00536, FXYD6-FXYD2, DHCR7, AC128709.3, DDX55, B3GNT8, MIR4706, NFS1, TAT, TNC, LOC124902108,
RNU6-9, ENSG00000228078, TMEM263, CCDC106, AC113391.2, LOC105374428, CDH20, ENSG00000234685, ENSG00000253483, CDK16, FLJ33534, C3orf49, SLC31A2, RSBN1, ENSG00000226445, ENSG00000243696, MGAT5, RNU1-67P, MYBL2, ENSG00000283023, TMEM256, ENSG00000267312, RN7SL812P, UCK1, ADAMTS9,
HKDC1, PCDH10-DT, AC098828.2, ENSG00000244560, ENSG00000272525, ZNF214, ZNF329, KIF12, ENSG00000239500, AC008655.2, INSR, RHEX, ABRAXAS1, ARHGAP10, OR6J1, THSD7A, DYRK3-AS1, TMEM201, ZNF644, INTS11, ENSG00000236908, B3GALT4, AC022113.1, AQP4-AS1, ENSG00000260475,
LOC105372969, RHEB, ENSG00000270980, KCNJ9, GPR83, AL049812.2, ENSG00000279205, G2E3, CGREF1, AC008738.5, ZNF669, CSHL1, ZNF25-DT, LINC02997, ENSG00000250522, FGFR2, ZSWIM6, GLYAT, EHHADH-AS1, MGRN1, TTBK1, FERMT2, SNORD4A, ENSG00000272896, ARMCX4,
MIR4522, ENSG00000254042, ENAM, SNORD87, AC005786.2, DPY19L1, HTR5BP, AC004067.1, RN7SKP168, WAPL-DT, B9D2, AC069120.1, ENSG00000272523, S100A5, LOC105372107, PCDHGA3, NACAD, CYP4V2, MIR3912, AC010280.1, ZNF232, UBQLN1-AS1, ZNF483, INPPL1, PRR5,
PCDHA10, DHRS4, ENSG00000230138, AP001178.1, LOC105375903, GDPD2, LINC01690, CRLF3, AC079447.1, AP001434.1, DLEU2, ENSG00000277611, CES1, SMG7-AS1, ENSG00000265758, TLN2-AS2, KCTD19, PPP1R12A, TARBP2, PDPK1, GGT7, NDUFA2, DDX11-AS1, FTH1P29, AC004830.2,
EPHA2, GPAM, NAE1, ENSG00000231533, AL645608.8, RBBP8, RPL7L1P8, ENSG00000253477, ENSG00000236533, AC130371.1, SNRPD2, ATP6V1B1-AS1, ENSG00000223419, TYK2, ENSG00000271536, PRKG2, HERC6, BMP3, AC015802.1, CD44, ZNF808, FBXO42, CIART, DPYD, CNDP2,
RGL3, SLC16A14, CEP295, NDUFAB1P1, SLC35A4, ENSG00000219682, COX6A2, TMEM213, MIEN1, PDGFA-DT, SACK1A, ALDH6A1, CCL21, DTNBP1, HROB, TZMP1, AL109614.1, AL031587.2, DLL3, SF3B4, ENSG00000233328, ENSG00000236349, SNAP23, ENSG00000280299, RTN2,
RPS6KA6, ENSG00000257402, GTF2I, ENSG00000218586, DPP10, TPX2, PROSER3, AL358332.1, C10orf67, SPEF2, ELFN1, LOC100128770, REL-DT, POLRMTP1, AIDA, C1QTNF12, ANKRD11-DT, NCLN, AL117378.2, OR7A19P, TUBGCP5, DAGLB, MIR6775, ENSG00000228283, QPRT,
ADRA2B, CYP4F22, VDAC2, ALKAL2, HMGCS1, ENSG00000203321, ENSG00000253125, CSTF2, TMUB1, ENSG00000278077, QPCT, NCOA1, SCRT1, AL109923.1, NQO1-DT, TAPBP, C22orf23, SDHA, LMX1B-DT, SDHAF4, LPGAT1, ENSG00000246898, GPR171, KBTBD2, LOC124904880,
PLEKHA8, RESF1, AL050403.2, NEK2-DT, AC104695.4, ENSG00000265469, SRFBP1, RNU6-588P, LINC01730, AC012317.1, ZNF77, TRAJ7, ENSG00000225774, ENSG00000213028, MLYCD, MTMR4, NR2F6, TNFSF12-TNFSF13, RNU5B-1, SLC25A5, ANXA4, MSANTD2, MYO19, KMT5B, LINC00937,
HRH1, GNG7, MTA3, IRF7, STKLD1, BECN1, SIM2, PRELID3B, AC004466.2, NTPCR, JCAD, NDP-AS1, ZDHHC21, WAS, TLCD4-RWDD3, TAF5, ZNF268, AC020656.1, KCNK15, RYR3-DT, NOVA1-DT, LRFN4, ZNF740, KIF3A, ENSG00000216775,
AC011468.1, NHP2, TIGD1, DLG5, AC091182.2, FGL2, C3orf85, AC092067.1, HES4, CCNB1, ENSG00000225302, HEG1, FKBP9, ADPRH, HOXD10, ITPRID1, FYB2, ALS2CL, ZNF302, ENSG00000230005, DNASE1, AC010719.1, LMNB1, NOX4, CCDC12,
LINC01091, RPS15P1, HDAC6, PSMB1, SGSM2, ENSG00000258752, FBN3, ANK1, MST1L, CFAP90, FRMPD4, EIF4B, ST7-OT4, PAM, ENSG00000283332, ATOSA, TBX4, ACAP3, AURKA, POP5, PRDM10-DT, CREB3L2-AS1, LOC100507053, RPS2, NECAB2,
PLA2G7, ENPP7P4, HMGN2, ENSG00000232044, CRKL, AC093010.2, L3MBTL4, GYS1, LINC01586, CDC42EP1, NDUFA3P2, LINC01409, AC074029.3, MIR3189, GPHA2, EED, FIS1, C1orf216, COX19, FCGR3A, LOC645266, ADRA1B, LOC102723971, CBX6, SERPINA11,
ECI2, OGDH, CTNND1, RAP1GAP, SLC25A52, SNORD12B, CTU2, ENSG00000267778, SMIM1, POU3F3, ENSG00000283590, RN7SL734P, LRRC40, DUS1L, ICA1, LOC105372710, SPATA1, MT1X, AC068987.2, CDCA5, CCM2, ZFAT, NAA50P2, AC011462.4, LINC02476,
MROH5, PADI4, MAGEB2, ENSG00000213209, MEN1, SORCS1, IER5, TMEM115, CCDC137, ROR1-AS1, RAB33B, CCDC134, HJURP, DZIP1L, AL135936.1, BNC2-AS1, API5, AP2A1, ENSG00000105694, LOC100507562, ATP2A3, TARS1, RN7SKP92, RAMP2, PYDC1,
RPS23, ENSG00000279393, FZD4-DT, RRP1, RCC2, ENSG00000274760, CSF1R, MIR8078, CENPL, RHAG, RABL2B, FADD, ENSG00000259753, LCMT2, ALOX12P2, MIF, MAGED1, ZNF436-AS1, ENSG00000004866, AC099554.1, MIR4783, DESI1, MPP2, CDH23, LOC124902453,
MMP10, AATBC, AL121989.1, AKT3, SEMA3A, HOXC13-AS, KCTD3, CRACR2A, ENSG00000214244, ENSG00000269403, CLDN16, ENSG00000276771, ENSG00000215380, MACF1, C16orf89, ATP2B4, GTPBP1, RPS6KC1, TMEM131L, GLRA2, LOC101929657, AL121760.1, PLA1A, HCG9, AC067930.3,
RNU6-566P, AIFM3, LMF2, ENSG00000223635, RPGR, ENSG00000258668, COMMD5, TXNDC12, RPS9P3, ENTREP1, SUPV3L1, ZDHHC8, RPF2, TFB1M, LOC101927259, STK24, YME1L1, UCHL1, HUS1, EEIG2, AL158211.3, LOC107985535, CLBA1, GNB1L, AC097639.1,
PPP1R3C, AC148476.1, ADD2, GALNT13, ENSG00000274827, ENSG00000255136, MESTIT1, CHKB-DT, ENSG00000261868, TSPAN32, MTHFD2L, ENSG00000261727, ENSG00000257319, SLC45A3, SKA1, MRI1, AL138831.2, CDH13-AS2, ENSG00000268186, PTPRB, ENSG00000227491, RNA5SP160, PIWIL4, FTSJ3, ZNF462,
NPAS4, ALPK3, OSR1, RPPH1, ATP6V0E1, FSTL1, KRTAP10-8, MIR100HG, AC233992.3, PROM1, LOC105374308, B4GALT1, ENSG00000232807, MIR23A, ENSG00000258086, OSM, ENSG00000260239, SNORD72, ENSG00000279637, LOC107986822, ENSG00000254633, C9orf78, PSMD7-DT, FGFR1, TCEAL9,
ENSG00000231513, PIGH, BABAM2, NENFP3, FXYD5, ENSG00000196301, COG7, BTG3, LINC03065, ENSG00000141979, ACVR2B, PER3, ENSG00000283108, CCNC, S100A14, GOT2, LINC00968, LINC02210-CRHR1, RALBP1, GLI2, AC103563.2, ENSG00000272562, ROPN1, INKA2-AS1, TMEM125,
UBL3, TXNRD1, ENSG00000230946, ENSG00000250562, U62317.2, KMT2C, MT-TL1, NME7, TRIM29, C3orf36, ERCC6, SCAT8, LINC01352, RNPEP, ABCC8, ANKRD34B, TP53INP1, GFPT1, ENSG00000233038, WDR89, ENSG00000251586, BCAS2, RPS2P46, AC022784.3, NPM3,
NAPEPLD, EOLA1-DT, FASTK, TCEAL8, B3GNT7, CHRM3-AS2, TSLIG2, ENSG00000258125, ATG16L2, AL442067.2, ERGIC1, AC103702.1, CEP128, ENSG00000279164, KATNBL1, NAA11, NKIRAS1, CD55, AL356859.1, ENSG00000253653, GANC, AC103858.2, DBH, RGN, ENSG00000271666,
AL121892.1, ENSG00000272822, CCKBR, LINC02594, CDH15, STAG1, S100A10, AL133419.1, CREM, SOX9, ENSG00000269590, AC012574.1, DNAJC5, MUC13, SPMIP3, RNF128, LOC100419928, HTRA1, AC005759.1, GTSF1, CERS5, YIPF2, FAM227A, GNL1, ZC3HAV1,
GTF2H4, EPB41L3, TRBV14, KCNJ4, PTPA, PPP1R2C, RNASEK-C17orf49, ENSG00000267980, ENSG00000257920, MBOAT1, AP001160.2, MIR106AHG, MIR6828, ENSG00000258446, TMEM40, GHRLOS, SS18L2, TEX26-AS2, Z83851.1, ENSG00000219993, TMOD2, DNASE2, LOC105374171, AC084809.1, INSL6,
LAMTOR4, TBXAS1, ENSG00000280163, TGIF2-RAB5IF, LIX1L, LRRC73, SVOP, RNU7-79P, LOC124902769, TNFRSF13C, MIR4289, CNOT10, ZNF638, IRF8, RNU6-1236P, SPICE1, SLC67A1-AS, ENSG00000232259, TMEM39A, LOC105372155, SNORD4B, PRSS23, BLZF1, LMX1B, LINC03050,
CCDC186, BRAF, CCDC93, MTHFR, RBM11, AC135050.5, CBFA2T3, AC004875.1, IKBKG, ENSG00000235763, GOLGA2P5, ENSG00000257808, LOC124905134, AC010205.1, AC074099.1, ENSG00000101883, LRRC2, CWC15, AC008406.3, ENSG00000283143, POPDC1, RGL4, CCDC167, PLEKHG2, NBPF15,
KIF4A, TCERG1, AC006449.6, FLYWCH1P1, E2F8, SNORA44, RBM4B, ENSG00000176222, ENSG00000204060, FGR, PSME1, ENSG00000260521, HOTAIR, ETV6, MC5R, MED8, CALCRL, CLCN5, LOC100130587, CFAP299, ENSG00000257649, MTCH2P2, KC6, UNC50, SDR42E1,
AL136131.3, AC125611.3, ENSG00000276206, IGF2-AS, FYN, ENSG00000254811, NUBP1, ENSG00000233313, CISD1, SORCS2, TAP2, SNORA31, ENSG00000279198, SORL1-AS1, C3orf80, COX4I1, VIT, PLEKHM1, CYP2A7P2, KRT18P54, EHHADH, ENSG00000273870, KIF2C, AC104118.1, ENSG00000280178,
DNAJC9-AS1, CSRNP3, ENSG00000249519, RNU1-5P, TULP1, SMBD1P, RSPH6A, CYP26C1, CAMTA1, ZNF579, UBC, RN7SL213P, NEIL3, ENSG00000234122, SCARA3, COL25A1, MIR4740, UBQLN1, LCMT1-AS1, RAB4B, ESRRG, CT45A1, ENSG00000244300, CLEC12A-AS1, SNORA47,
FLRT3, ENSG00000225979, KIF3C, PECAM1, AC012291.2, METTL25B, LINC01829, ENSG00000227175, ZNF595, AL355802.3, TMF1, POLDIP2, SCAPER, ENSG00000280367, EIF5, AC005225.2, ENSG00000231584, NFIA, SNORA16A, LOC124900291, ENSG00000205056, JAKMIP1, AL133387.1, AC121338.1, STIP1,
AL590438.1, ENSG00000280850, RSPO2, SCO1, ENSG00000267432, COL1A1, RUVBL2, CIB1, CMPK1, EPOR, ANKRD42-DT, VAX1, UBE2L3, DRC10, CNR1, AL357033.1, RNF43, GATA3-AS1, B4GALT3, PCDH12, LINC01925, SNHG33, NUP153, ZNF281, ENSG00000259984,
RNA5SP158, BTBD9, AC013480.1, RNU6-592P, NDUFS2, CASC2, ACTRT2, ENSG00000254610, RTN4R, SNORA14B, TNFSF4, RN7SL505P, ENSG00000232599, PET100, NFYA, RPS6KB2, MIF4GD, ENSG00000259996, SETDB2, ARL13B, MIR5008, CCSER2, NELFA, PTS, FCRL3,
WNT6, BTBD2, EVI2B, FSAF1, GNPAT, ENSG00000273049, DUSP6, DRD2, ART3, PCDHGA8, RPS2P18, LINC00489, SLC25A18P1, SMARCC2, IGLV1-44, PRRT2, WDR7, RPS19BP1, AL590302.1, TSNARE1, ENSG00000233008, AC067960.1, ENSG00000251535, ODAD1, FGFRL1,
SPPL3, MRPL35, ENSG00000228750, SPI1, ANKMY1, ITGA7, GRM8, AC012306.2, ENSG00000272282, CTLA4, ENSG00000279204, DYM, AC244250.1, ALDH9A1, OSBPL1A, CUL5, RNF216P1, RTBDN-AS1, FGFR3, CKAP2L, ABHD18, LINC02756, LOC100996660, MIR4472-2, RNU6-939P,
ENSG00000280231, ENSG00000224341, INTS4, AL669970.2, ITFG2-AS1, TNFRSF4, KLF15, GCC2-AS1, RETREG1, ATP5MJ, THBD, SCOC, EID2B, NOPCHAP1, AC006450.1, RAB11A, AC244100.4, BIRC3, TRGV4, CDH8, AC006058.3, NUP62CL, TOMM34, ACOT7, RBAK,
GM2A, LOC124904732, AP002768.1, ARMCX1, ATF7-NPFF, UVRAG, ASXL2, GK, PTPN14, OGN, ENSG00000261304, ENSG00000213050, TTC24, AL356481.3, ENSG00000250564, SUSD1, DTNA-AS1, DKC1, MTND5P2, NPPA-AS1, SLC5A10, KCND3-AS1, ENSG00000283679, LOC101927557, PBX4,
HARS1, ENSG00000213159, ENSG00000226427, PTP4A2, PRG4, KRTAP10-2, KLK10, LRRK1, PFN1, WRAP73, SLC2A4RG, ENSG00000278993, RFC5, ENSG00000259641, RPL21P42, RAB33B-AS1, HLA-DQB1, ARHGAP8, ENSG00000230641, LOC105372441, ENSG00000105889, ZNF385A, SPR, LOC124900277, MFSD6,
TMEM186, LINC02511, AL049539.1, STPG2, GGTA1, PSMC6, CLIC1, BTBD3-AS1, ENSG00000275315, PIK3R2, CCDC51, LINC00472, MIR4281, TIMM9, SLC22A11, ENSG00000272195, PTPRJ, OGFRL1, DAZAP1, TTC6, OTOP3, ENSG00000271849, ACADVL, TLN1, ENSG00000245958,
BLOC1S3, LYPLAL1-DT, PIP5KL1, ENSG00000249069, RPS15P7, CREG1, AC007881.3, AC018541.1, ENSG00000254233, ZFP62, TMED6, TOP2A, KRTAP13-3, PRF1, SENP1, LFNG, PLA2G15, AC005899.8, MYO3B-AS1, NDUFS4, RNF169, MFAP4, SNHG25, TAF7L, ENSG00000182621,
NFE2, C16orf96, ENSG00000262880, ENSG00000272762, RNASEH2A, TTC39A-AS1, NADSYN1, MIR5695, BCAN-AS2, ZNF174, ATP6V1D, ITM2A, POMGNT2, ASB18, VPS9D1, RMP24, TEX53, FAM157D, ADRA2C, GOLT1B, PSTPIP1, ENSG00000273596, DYNC1I1, HACL1, AL512625.2,
TMEM234, ENSG00000249240, TMPRSS9, MIR3680-1, CLSTN2, SLC8B1, PHF12, LINC02641, UBALD2, AC020910.5, RN7SL460P, COL1A2, ENSG00000279227, AC093152.1, AL732314.6, FUZ, SLURP1, ENSG00000226040, TAGAP, FUNDC2, ALMS1, MLLT1, ENSG00000279015, ADAM28, TYW1,
RASGEF1A, STYXL2, PNPLA4, SPRYD4, ARIH2, METTL2A, ASH2L, RAP1B, FBXO22, ARF6, CASTOR2, ATXN1L, ZNF620, MFN2, SNORD36A, SETD1B, GORAB, RAPGEF3, WDR45, ENSG00000215283, ENSG00000216906, PPHLN1, MRAP2, ENSG00000251118, GYPB,
CLPTM1L, CLCA4-AS1, NPHS1, INTS2, AC004080.4, RN7SL502P, RAB18, TBC1D22B, ENSG00000273373, TEDC2-AS1, LOC105379030, ZNF658, TMEM174, NCAPD3, BEND3, PTGER1, COMMD7, AFMID, CREBL2, LNPEP, FBXL18, CDK1, ENSG00000259577, ENSG00000258101, MRPS18B,
ENSG00000242262, AC015871.4, AC004069.1, GRID2, ERLIN1, PSMD6-AS1, ENSG00000231503, AC112242.1, ENSG00000259246, CUL9, AC010969.2, EML2-AS1, CETN3, FNIP2, ENSG00000176378, ENSG00000221930, TRIB3, SNORD59A, LAMC3, TMEM72-AS1, SNORA52, PELI1, SPATA2L, IFT57, PSEN1,
ENSG00000235636, ADIG, ENSG00000256950, AC008738.1, CLEC2D, MAEA, AC093627.1, ENSG00000199815, LRRC28, SAPCD2, PARVG, MIR378D2HG, ALG1, DIS3L2, BNIP1, VAMP8, ENSG00000145075, H2AC4, KRT24, HOXB6, AC023824.1, SCAND3, ENSG00000271857, FRMD1, RAB28,
ENSG00000279394, TMEM158, ZNF391, SH3BGRL3, RIT1, ENSG00000251675, ENSG00000279743, TRAV9-2, FAM86C2P, VPS13A, ENSG00000232352, PLSCR1, ICE2, C12orf56, ZNF586, CD82, NR5A2, ENSG00000278292, ENSG00000179342, CDC7, VIPR2, MEI1, ENSG00000228801, ORM1, FAM20B,
RPL39P28, HMGB2, RNU6ATAC34P, ENSG00000223935, ENSG00000257275, RPH3A, ZNHIT3, BICRA-AS2, ZBTB25, RASAL2, CSNK2B, AC008164.1, AC104574.2, GPR162, ANKRD55-AS1, GBX2-AS1, ALKBH2, ENSG00000236930, CTNNA1, KLHL35, HCG11, GRIK1-AS3, RN7SL371P, AGPS, DNAH6,
GGN, AP003064.2, AC092944.1, PIGBOS1, PRMT8, NUDT16-DT, AC053503.5, AL353604.1, UBE2S, TRIM15, KANSL1-AS1, AL591167.1, MOCS1, CACNB3, SNX21, FANCG, CA5BP1, AC124254.2, SAP18P1, AP1G2, NRBP2, ENSG00000180189, MIR3195, LIAS, PSCA,
COX17, CCL22, SUGP1, ENSG00000278944, ENSG00000196096, CP, PSORS1C2, STEAP2, ENSG00000270549, DPH6, CPM, RPL13AP16, LINC01837, ENSG00000249333, ENSG00000262402, CDK5RAP2, GABRB1, CCDC190, AC068234.3, ASB16, ENSG00000235159, ENSG00000224680, KLHL21, DCUN1D2, OR2W1-AS1,
TRAF3, MTMR11, TRIM21, FAM120C, TRAM2, ENSG00000255139, ENSG00000204709, STARD9, ENSG00000251357, NTRAS, ANKRD18B, AC104984.1, PRNP, AL390294.1, PRKAR2A-AS1, FHDC1, TMEM45A, AC009090.3, AL136298.1, ENSG00000279587, MUL1, DDX20, ENSG00000280139, SLCO1A2, MTCP1,
MON1A, ENSG00000283155, ZP3, ENSG00000248249, SACM1L, ZFYVE1, ENSG00000225521, SAR1A, EFNB1, EPIC1, AC008667.3, ADAMTS17, DNAJB4, CALR, DTX3, GALNT2, PPIB, ENSG00000282502, EHBP1L1, PRPF38B, ENSG00000280132, MPC2, ENSG00000239455, VWDE, LOC100129344,
PHKB, LOC102724323, CBLC, CYP2R1, TTC38, ZCCHC2, ZBTB48, ATP2C2, AC097065.2, LOC100288172, AL161669.1, CYB561A3, ARL6IP5, GVQW3, AC132872.2, TOM1L1, ENSG00000259242, ENSG00000228683, KTN1, AC114803.1, APOM, AL583852.1, CHD8, EFL1, ENSG00000188223,
RNF123, YTHDF1, SUOX, ACOXL, NAA60, CYP1A1, ENSG00000232943, LINC02470, KCNB2, RNF175, ENSG00000267717, ENSG00000264663, MTA2, ENSG00000259032, LOXL3, ENSG00000257097, RASAL3, PRAC1, CMBL, PCSK2, RNU5A-7P, CCDC102B, GRK5, FAM177B, IGLVV-58,
ENSG00000279660, TMEM143, TIMP2, DNAJC27, TCN2, DYSF, PQBP1, DPH7, LINC02870, SGPP1, PPP1R13B-DT, LOC124900333, C1orf35, ATP11B, SOSTDC1, FMNL2, CPNE4, ENSG00000228590, ENSG00000273961, ENSG00000231369, RPL13AP3, LOC100419293, TLCD5, RNLS, SNORA24B,
CPLX2, FCRL5, RTP4, LTBP2, ENSG00000218976, DYNLRB2, ENSG00000227370, COX7A2L, STMP1, ENSG00000253234, SLC25A34, NSUN6, VGLL2, ENSG00000242365, OPRK1, RCAN3, H2BC14, CILP, TSPYL2, NAP1L6P, ENSG00000204055, GALNT7, SNORD42B, HEATR6, AC010531.3,
CNTNAP2, MBL2, AKAP8, AC139887.1, ZNF19, SRRM4, SAMD4A, SPACA1, AL357054.4, PHYKPL, NUP210, IGSF9, TENT4B, ENSG00000223377, DKK2, ENSG00000260526, FABP7, ANKRD40CL, POR, LRIG2-DT, CSNK1G2, AC015967.1, ACTL8, HLA-H, ENSG00000216621,
SHISA5, CFAP410, RNA5SP328, TRAJ24, PIGP, RN7SK, AC008035.1, MARCHF10-DT, NMUR1, WNT7A, PRDM4, AC002310.2, GPR183, MARVELD3, ZNF343, ENSG00000217094, AC091564.6, DYNC1I2, SMG5, ECE2, YAP1, RFT1, RASGRF2, MDN1, FRMD4A,
LINC00269, JAZF1, CCDC138, QSOX2, ZSCAN2, MIR616, DEF8, EPS8L1, STX7, IGHD7-27, POU5F2, EHBP1, ENSG00000240180, GCSH, CKLF, ENSG00000260159, TANK, RPL34P17, AL049836.2, LARP4, AC010271.2, FAM228B, ENSG00000231207, BOD1, KRT8P10,
INAFM2, ENSG00000235859, ZNF717, RN7SL178P, LCN9, IGFBP1, ISYNA1, ENSG00000224167, RRS1-DT, AC006435.1, KIAA0408, ENSG00000248668, AL583722.2, RAB43, PNN, ENSG00000253507, LITATS1, TERC, CCT4, ENSG00000244153, ENSG00000233827, RPL13AP27, SDK2, ENSG00000247699, RTCA,
MRPL36, PSTPIP2, PTPN18, SUGT1, Z97205.2, HSPA4L, ZNF507, PKHD1, SVIL-AS1, TFPT, SNCB, TXLNG, PRAME, ABCF2, ENSG00000226977, ZSCAN5A, IFT46, AL513320.1, MIR5587, AC090617.1, NID1, ANKRD31, AL355306.2, ZNF23, DFFBP1,
CST9, RNF34, PARP16, AC007540.1, LAMP3, RAB11B-AS1, ABHD13, NLGN2, ZNF485, ENSG00000261045, GPRASP3, LINC00466, ENSG00000258469, ENSG00000258404, LOC105369885, ENSG00000224897, PGPEP1L, AGPAT4, AC008125.1, ENSG00000256450, DUSP18, MEA1, TTLL4, C1orf53, ARMC1,
PLOD2, ENSG00000234629, MT-TE, SNORD49A, FAM27C, ZNF319, KIF19, ENSG00000279397, EMG1, ENSG00000259053, LINC02453, EAPP, ATP5MG, AMPD3, SLX4, LINC01342, CDK5R1, COMMD3-BMI1, TBC1D20, ENSG00000275942, MIR4536-1, CLPB, ERVE-5, MVP, KRTAP17-1,
SNX33, PRKY, RBBP4, ENSG00000255309, AGBL5, PGM5P3-AS1, MTHFD1, CCDC126, ENSG00000227064, SNORD12, RPP40, CECR2, SMIM29-AS1, AL117348.1, GAS1RR, MAMLD1, RABEP1, COX10, FKBP10, RRAGB, AL139288.1, EPHA6, CCDC88A, AC104534.1, ENSG00000186854,
STAG2, ENSG00000278952, GOLGA6A, ENSG00000279282, ENSG00000267265, OXCT2, ENSG00000274832, ENSG00000270419, AC091212.1, ENSG00000242337, MAP3K20, FIGNL1, NLRP12, NDUFC2-KCTD14, ZRANB2-DT, CACNA1D, LIPG, RGS22, SMPDL3A, TP53I3, IFTAP, COL8A2, C5orf15, UBE3D, RHOT1,
AL356740.3, AC010201.1, ZNF551, ANKRD26, EPB41L5, RNF40, LOC401442, LAMB3, MAPRE2, LLPH, TEKT2, AL031733.2, ENSG00000227453, PPP1R7, ENSG00000228953, COL16A1, ENSG00000250256, BACE2, MRPL12, PAK1, IGLV1-36, H3C9P, SCUBE1, ZNF623, LOC112268270,
LNPK, TRIM41, IFIT3, ENSG00000279363, ENSG00000224367, GTF2IRD1, MIR4293, CCDC88C, FAM78A, NENFP1, FAM110B, ENSG00000259474, SAP30, AC009065.5, LINC01411, ENSG00000280109, LINC02579, ENSG00000271343, RBP1, NCBP1, SDAD1, CNOT9, ENSG00000229473, ENSG00000236355, RNA5SP283,
DTX2, PCOLCE, EIF3A, CLP1, ELMOD2, ESRP1, AC018731.1, ENSG00000275674, SSH2, IGF2, IZUMO1, RBMS3, CDC16, AKAP19, ENSG00000267623, HYCC2, LINC01782, ENSG00000263020, ENSG00000254223, LINC01089, ENSG00000252989, AL390866.1, AIFM1, LINC01770, C14orf93,
B3GLCT, SGSM1, VSTM2A, CALHM2, RN7SL736P, LINC01750, DSC2, ENSG00000259774, COQ2, PIGV, ZNF566, SYNE1-AS1, LINC02205, ENSG00000248216, PRSS29P, COX8CP1, EFHC1, RARB, PLEKHM2, CEMP1, TRIM2, AL159153.1, SNX29, UBXN10-AS1, LTA,
ACSM2B, CGRRF1, CDS1, AC124067.2, PRADC1, GNG2, SSTR5-AS1, ENSG00000240216, C19orf84, ZNF793, SPEG, FAM178B, PCDHGA6, SNAI3-AS1, ENSG00000240291, MT-ND2, RNU6-742P, AC008438.2, MIR548O2, ENSG00000231154, LINC01402, WFS1, BZW1, AL360157.1, MANBAL,
SLC18A1, ENSG00000211808, LILRP2, WDR33, LCNL1, GPR173, SLC35F3, SEMA4B, SLC4A2, ENSG00000237126, EFCAB13, ZNF654, AC090907.1, RPLP1, ERP44, GLI3, MYCL-AS1, ENSG00000249271, DAPP1, LOC105375781, CD3G, CDKN1A, NKX2-5, F2RL1, DCBLD1,
BET1, ENSG00000263934, DOK2, RN7SL774P, PCDHGB7, PIR, ENSG00000266302, TRIM40, MIR4505, ENSG00000238085, RPL23AP85, AC008897.2, AC097716.1, FAM76A, INHBE, SLC12A9-AS1, ARMC2, FENDRR, MFSD8, CLEC20A, ENSG00000230821, ACTR3B, ENSG00000276302, ENSG00000237301, ATXN2,
AC100830.2, ENSG00000224786, ENSG00000250316, ENSG00000226945, TRAJ30, HS6ST1, KREMEN1, ENSG00000256779, AL157932.1, AC100810.3, ENSG00000254706, SIAH2, LINC01194, ENSG00000249741, LARP4B-DT, ENSG00000252804, CCDC34, BRSK2, PLBD1, SCUBE1-AS1, MINPP1, SPRYD3, LOC124900270, ENSG00000264187, SNORA40,
ALG14, ENSG00000215447, ENSG00000140650, LOC124900379, ENSG00000233509, PIGG, PPM1K, CFAP47, ENSG00000277072, ENSG00000270761, ENSG00000270866, STK4, ABHD14A, KCNN1, RNVU1-23, UBE2C, EEF1A1P25, ENSG00000271307, ENSG00000229299, RHPN2, SPEF1, RPS29P25, BMP8A, MIR942, TMEM255B,
PCDHB3, TNFRSF10B, NRDC, ENSG00000259161, LINC01315, AC099788.1, TCF25, UBE2D2, IGLV4-60, CD9, TTBK2, DLL4, EIF4E1B, HK3, MAGEH1, BOP1, AL449423.1, C12orf60, TBC1D8, GPATCH4, PFKM, MIR4726, OXCT2P1, RTF1, TMEM181,
SAMSN1, MARCHF2, BEX1, ELAPOR1, NIPSNAP3A, LINC02906, TIMM8A, PARLP1, ALG2, PKP4-AS1, LOC105375977, ENSG00000241641, CHRAC1, MIR668, ENSG00000233491, ENSG00000226419, KRT42P, AC008115.1, CNTN6, LINC01414, P3H2-AS1, HELZ, SLC6A19, PSMB3, AC078789.1,
C19orf67, PGF, MPDU1, ENSG00000249216, ENSG00000231346, TRAM1L1, CFAP45, ZNF610, ENSG00000267741, SZT2, KLHDC3, ANKRD20A5P, CCDC38, PAPSS2, EIF2B5, CEMIP, DEFA8P, C22orf42, SLC43A3, THOC7, CFAP157, EIF3F, ENSG00000283479, CHTF8, ENSG00000229017,
TSEN54, GRIN3A, ENSG00000281548, RN7SKP293, LINC00689, RAD9B, DDIAS, EIF4BP8, GPRIN2, TOMM20L, CARD8, ADCY3, AMDHD1, PRRG1, NDUFAF5, ENSG00000212978, LINC01082, OPA3

Factor: YY1 (YY1 transcription factor)
